Organism: Homo sapiens
Source: DISEASES (Jensen lab), knowledge channel; confidence from 1 to 5

Genes annotated directly (12):
- APOA1 (apolipoprotein A1): confidence 4, AmyCo; UniProtKB-KW | confidence 5, MedlinePlus
- APOC3 (apolipoprotein C3): confidence 4, AmyCo | confidence 5, MedlinePlus
- APP (amyloid beta precursor protein): confidence 4, AmyCo; UniProtKB-KW | confidence 5, MedlinePlus
- CST3 (cystatin C): confidence 4, AmyCo; UniProtKB-KW | confidence 5, MedlinePlus
- GSN (gelsolin): confidence 4, AmyCo; UniProtKB-KW | confidence 5, MedlinePlus
- INS (insulin): confidence 4, AmyCo; UniProtKB-KW | confidence 5, MedlinePlus
- ITM2B (integral membrane protein 2B): confidence 4, AmyCo; UniProtKB-KW | confidence 5, MedlinePlus
- PRNP (prion protein (Kanno blood group)): confidence 4, AmyCo; UniProtKB-KW | confidence 5, MedlinePlus
- SAA1 (serum amyloid A1): confidence 3, AmyCo | confidence 4, AmyCo; UniProtKB-KW
- SAA2 (serum amyloid A2): confidence 3, AmyCo | confidence 4, AmyCo; UniProtKB-KW
- SERPINA1 (serpin family A member 1): confidence 4, AmyCo | confidence 5, MedlinePlus
- TTR (transthyretin): confidence 4, AmyCo; UniProtKB-KW | confidence 5, MedlinePlus

Genes annotated directly: confidence 4, UniProtKB-KW (209):
UCP1 SH2B3 TBC1D4 BBS9 GALNT2 CD38 BBS10 SLC35A1 ALDOA PTS PTPRN STT3B ALMS1 GYG1 SLC39A8 ARSK DBN1 PSEN2 GNAS NR0B2 ADRB3 VPS13B CARTPT CAD CEP19
PHKA2 BBS12 SRD5A3 INPP5E TACSTD2 DPM3 ALG9 MRAP2 BBS4 MEFV ALG9-2 SLC6A14 PGAM2 COG3 SLC30A8 COG8 GCGR PCYT1A COG6 TM2D3 STX5 COG2 PHKB DHRSX PPP5C
IFIH1 KCTD7 SLC16A11 IER3IP1 GPNMB CNR1 TTC8 ATP6AP2 RFX6 GCH1 FTO HYAL1 CELA2A MGAT2 SLC2A4 ADCY3 MAGEL2 LIPE EIF2S3 MPDU1 CCDC28B ADIPOQ CLEC16A GYS1 ALG6
MANF ANGPTL8 TPP1 UCP3 TGFBI CEP290 CPE TMEM165 DPM2 ADAM10 CLPS ALG11 PPP1R3A EPM2A LEPR DPAGT1 SUGCT PTF1A SLC35C1 HDAC8 PHKA1 TTC21B ALG3 ALG13 NUS1
STAT3 BBIP1 COG4 MKKS LDHA YIPF5 PTPRN2 BBS5 ASIP STT3A IFT74 VMA12 COG1 DYRK1B MIA3 CFAP418 CLCN6 CAVIN1 DUT AGRP ABCA7 ALG1 ALG2 MC4R CAPN10
POMC FCSK LAS1L ENO3 FUT8 EDEM3 B3GLCT BCAR1 DMXL2 SSR4 CAMLG MKS1 SORL1 GLIS3 VPS33A GALNS AGPAT2 CTSF TUB CISD2 DDOST LZTFL1 ZFP57 ATP6AP1 WFS1
TRIM32 PSEN1 ENPP2 PGM1 GYS2 PLAGL1 PHKG2 WDPCP RETN QDPR MRPL39 BSCL2 IFT27 MCF2L2 TRMT10A TREM2 VMA22 SLC16A13 MAFA PPARG SDCCAG8 H0YJ60_HUMAN INSR PCSK1 IFT172
TMEM67 MAGT1 DCAF17 GSK3A MAPK8IP1 COG7 GSK3B CAV1 B4GALT1 EIF2AK3 INPPL1 MPI BBS7 LEP GET4 UNC5C KIDINS220 AFF4 NLRP3 BBS2 ATP13A2 AKT2 NTRK2 KIF7 DPM1
TNFRSF1A PPP1R15B BBS1 PRKAG2 DNAJC3 ALG8 RFT1 ARL6 SLC19A2

Genes annotated directly: confidence 5, MedlinePlus | confidence 4, UniProtKB-KW (119):
DOLK, AGL, PEX6, LRPPRC, ALG12, COX10, CEL, PEX2, ABCC8, ETFA, LPL, PEX13, PEX12, PDHA1, GAA, COG5, SLC35A2, OSMR, ARSA, HEXB, BLK, LDLRAP1, PYGM, PAX4, NAGLU,
GBE1, GNPTG, MFSD8, PEX14, GCK, HNF4A, IL2RA, NPC2, DBT, SURF1, GCDH, GBA1, CDKAL1, CLN6, MT-ATP6, ETFDH, SLC3A1, PHYH, BCKDHB, IRS1, GM2A, HEXA, COX15, GUSB, PEX5,
MCOLN1, GRN, MT-ND5, PFKM, CLN3, PYGL, KLF11, HGSNAT, TACO1, SUMF1, NDUFV1, IL31RA, KCNQ1, GNS, NEUROD1, PMM2, PDX1, POLG, PEX3, SUMO4, ETFB, GNPTAB, COXFA4, PSAP, CCR5,
SDHA, MT-ND3, PNPLA3, CTLA4, SMPD1, PEX19, MT-ND1, PEX10, BCKDHA, CLN8, NDUFAF5, MT-ND6, HNF1B, PEX26, SLC7A9, KCNJ11, SGSH, G6PC1, PTPN22, LAMP2, TCF7L2, ENPP1, NPC1, PPT1, NDUFS7,
PEX1, GLB1, HNF1A, SLC37A4, MT-ND2, CTSD, IDS, NARS2, PEX11B, APPL1, FOXP3, IDUA, PEX16, PAH, CLN5, PEX7, SCO2, ARSB, DNAJC5

Genes annotated directly: confidence 5, MedlinePlus (312):
AASS, ABAT, ABCA1, ABCB1, ABCC2, ABHD5, ACAD9, ACADM, ACADS, ACADVL, ACAT1, ACOX1, ACSF3, AGA, AGXT, AHCY, AIFM1, AKR1D1, ALAD, ALAS2, ALDH4A1, ALDH5A1, ALDOB, AMACR, AMPD1,
AMT, ANGPTL3, APOB, APRT, ARG1, ASAH1, ASL, ASS1, ATP7A, ATP7B, AUH, BCS1L, BOLA3, BTD, CACNA1S, CALU, CASR, CAT, CAV3, CBS, CLCN5, CLPB, COA3, COA5, COA6,
COA7, COA8, COQ2, COQ4, COQ6, COQ7, COQ8A, COQ8B, COQ9, COX14, COX20, COX5A, COX6B1, COX8A, CP, CPOX, CPS1, CPT1A, CPT2, CTNS, CTSA, CYC1, CYP27A1, CYP2A6, CYP2C9,
CYP4F2, D2HGDH, DBH, DCXR, DDC, DGUOK, DHCR7, DLAT, DLD, DMP1, DNAJC19, DPYD, DPYS, EARS2, ECHS1, ECM1, ELAC2, ETHE1, F9, FAH, FARS2, FASTKD2, FBXL4, FECH, FGF23,
FH, FMO3, FOLR1, FOXRED1, FTCD, FUCA1, G6PD, GALC, GALE, GALK1, GALNT3, GALT, GAMT, GATM, GCKR, GFM1, GFM2, GGCX, GLA, GLDC, GLUD1, GNA11, GNE, GNMT, GPHN,
GRHPR, GSS, GTPBP3, HADH, HADHA, HADHB, HAL, HAMP, HFE, HGD, HIBCH, HJV, HLA-DQA1, HLA-DQB1, HLA-DRB1, HLCS, HMBS, HOGA1, HPD, HPRT1, HSD17B4, HSD3B7, IARS2, IDH2, IGF2BP2,
IL6, ITPR3, IVD, KL, L2HGDH, LBR, LCAT, LCT, LDLR, LIAS, LIPA, LIPT1, LYRM7, MAN2B1, MANBA, MAOA, MAT1A, MBOAT7, MCCC1, MCCC2, MCEE, MCM6, MMAA, MMAB, MMADHC,
MMUT, MOCOS, MOCS1, MOCS2, MPV17, MT-CO1, MT-CO2, MT-CO3, MT-CYB, MT-ND4, MT-ND4L, MT-TI, MT-TK, MT-TL1, MT-TV, MT-TW, MTFMT, MTHFR, MTNR1B, MTR, MTRR, MTTP, MVK, NAGA, NAGS,
NDUFA1, NDUFA10, NDUFA11, NDUFA12, NDUFA13, NDUFA2, NDUFA9, NDUFAF1, NDUFAF2, NDUFAF3, NDUFAF4, NDUFAF6, NDUFB10, NDUFB11, NDUFB3, NDUFB9, NDUFS1, NDUFS2, NDUFS3, NDUFS4, NDUFS6, NDUFS8, NDUFV2, NEU1, NFU1,
NGLY1, NQO1, NUBPL, OAS1, OPA3, OTC, PC, PCCA, PCCB, PCSK9, PDHB, PDHX, PDP1, PDSS1, PDSS2, PEPD, PET100, PET117, PGK1, PHEX, PHGDH, PNPLA6, PNPO, PNPT1, POR,
PPA2, PPM1K, PPOX, PRODH, PRPS1, RNF216, RRM2B, SAR1B, SCN4A, SCO1, SDHAF1, SERAC1, SI, SLC16A1, SLC19A3, SLC22A5, SLC25A1, SLC25A13, SLC25A15, SLC25A19, SLC25A20, SLC30A10, SLC34A3, SLC39A14, SLC40A1,
SLC46A1, SLC6A19, SLC6A8, SLC7A7, SUCLA2, SUCLG1, SUOX, TAFAZZIN, TAT, TCN2, TFR2, TIMM8A, TIMMDC1, TK2, TM6SF2, TMEM126B, TPI1, TPK1, TPMT, TRIB1, TRMU, TRPM6, TSFM, TTC19, TTPA,
TWNK, TYMP, UCP2, UGT1A1, UQCC2, UQCRB, UQCRC2, UQCRQ, UROD, UROS, VKORC1, XDH

Genes annotated directly: confidence 4, AmyCo (35):
A2M, ACTA2, ACTB, ACTG1, AGRN, ALB, APCS, APOA2, AZGP1, C3, C9, CLU, DCD, EEF1A1, FN1, GPC1, HBB, HBZ, HSPG2, IAPP, KRT1, KRT14, KRT5, LACRT, LAMA1,
LECT2, LGALS7, MFGE8, NPPA, ODAM, SDC1, SDC2, SDC3, SEMG1, SERPINA3

Genes annotated directly: confidence 4, AmyCo; UniProtKB-KW (6):
APOA4 APOC2 APOE B2M FGA LYZ

Term: ICD10:E9
